Relations of Homo sapiens PIK3R5 in MSigDB transcription factor motif sets, through Pathway Commons

PIK3R5 has its expression controlled by LEF1; PITX2; RFX1; TCF3.